Organism: Caenorhabditis elegans
Source: WormEnrichr library GO Molecular Function GeneRIF Predicted zscore
Set type: genes predicted for the term from their co-expression with genes already linked to it

Genes (200):
aakg-1 adm-2 agef-1 ajm-1 akap-1 ama-1 apa-2 ark-1 attf-3 atx-2 B0198.3 B0353.1 B0511.12 bltp-2 bris-1 C36B1.9 cam-1 cbp-1 cdh-1 cdh-5 ced-1 cfi-1 chc-1 cip-2A cmtr-1
cnk-1 cpt-1 crb-1 csk-1 cst-2 cyld-1 daf-19 daf-2 daf-4 daf-8 dep-1 dgk-4 dhhc-8 dip-2 dlg-1 dnbp-1 dnj-25 dys-1 eat-6 egl-10 egl-27 egl-4 epg-5 ephx-1 etr-1
exc-7 F07C6.4 F10G8.8 F28C1.3 F41H10.3 F56C9.10 fhip-1 fln-2 fmil-1 fnip-2 frm-7 fzr-1 gck-4 gei-8 gldi-3 gpb-1 grk-1 hda-4 hecd-1 hgap-2 hlb-1 hmp-2 hpo-11 hum-1 ipla-2
jac-1 K09F5.6 K10C3.4 larp-1 lat-1 let-526 let-711 let-765 lin-14 lin-36 lin-59 lst-6 M01B12.4 M03C11.3 maco-1 magi-1 max-2 mca-3 mel-11 mig-38 mig-39 mnk-1 mrck-1 mtm-10 myrf-2
nhl-2 nlr-1 nxf-1 pac-1 pad-1 par-1 pcf-11 pezo-1 phka-1 phkb-1 pifk-1A piki-1 pis-1 pld-1 plx-1 plx-2 pmr-1 ppk-3 pqn-20 pqn-87 ptp-1 ptp-3 R04E5.8 rabx-5 rbc-1
rbc-2 rde-12 reps-1 ret-1 rga-9 rig-4 rin-1 rpi-2 rpm-1 sam-10 sax-7 scpr-1 sel-2 set-16 shn-1 skn-1 sma-9 snf-6 spc-1 ssl-1 sup-37 sur-2 syg-1 T04C9.1 T24B8.7
T28B11.1 tat-5 tbc-13 tbc-14 ten-1 tftc-1 tln-1 toe-4 tol-1 tra-2 trpp-8 trpp-9 tsct-2 tsg-101 ttc-17 tub-2 unc-11 unc-116 unc-16 unc-26 unc-33 unc-34 unc-40 unc-44 unc-51
unc-53 unc-70 unc-73 vab-1 vab-10 vps-11 vps-15 vps-50 wdfy-3 wnk-1 Y39G10AR.11 Y43F8C.3 Y50D7A.8 Y54G2A.26 Y55B1AR.2 Y71G12B.13 Y71H2B.8 Y75B8A.13 Y75B8A.6 Y79H2A.3 zag-1 zfh-2 zfp-1 ZK688.5 zoo-1

Set: phosphatidylinositol kinase activity (GO:0052742)
